crlf2
Homo sapiens, Harmonizome dataset GeneRIF Biological Term Annotations

cytokine receptor-like factor 2. This gene encodes a member of the type I cytokine receptor family. The encoded protein is a receptor for thymic stromal lymphopoietin (TSLP). Together with the interleukin 7 receptor (IL7R), the encoded protein and TSLP activate STAT3, STAT5, and JAK2 pathways, which control processes such as cell proliferation and development of the hematopoietic system. Rearrangement of this gene with immunoglobulin heavy chain gene (IGH) on chromosome 14, or with P2Y purinoceptor 8 gene (P2RY8) on the same X or Y chromosomes is associated with B-progenitor acute lymphoblastic leukemia (ALL) and Down syndrome ALL. Alternatively spliced transcript variants have been found for this gene. [provided by RefSeq, Sep 2014] (NCBI Entrez Gene Database, 64109)

Set type: biological term
Association: gene-biological term associations from literature-supported statements describing functions of genes
Measurement: association by literature curation

Genes (7):
- CRLF2 (cytokine receptor like factor 2)
- IKZF1 (IKAROS family zinc finger 1)
- IL7R (interleukin 7 receptor)
- JAK1 (Janus kinase 1)
- JAK2 (Janus kinase 2)
- JAK3 (Janus kinase 3)
- P2RY8 (P2Y receptor family member 8)
